Organism: Homo sapiens
Source: miEAA, GO Annotations mature

microRNAs (3):
hsa-miR-26a-5p hsa-miR-21-5p hsa-miR-29b-3p

microRNA set: negative regulation of MAPK cascade (GO:0043409)
